Gene list: GOBP_GLUCOSYLCERAMIDE_BIOSYNTHETIC_PROCESS
Species: Homo sapiens
Database: MSigDB 2026.2.Hs, GO biological process
Description: glucosylceramide biosynthetic process
Exact source: GO:0006679

Members (5):
FA2H, GLTP, PRKAA1, SGMS1, UGCG
